GO0004656 procollagen proline 4 dioxygenase activity
Mus musculus, miEAA, miRWalk GO mature

microRNAs (4):
mmu-miR-122-5p, mmu-miR-15a-5p, mmu-miR-30e-5p, mmu-miR-9-5p
